Organism: Xenopus laevis
Source: Gene Ontology annotations
Aspect: biological process
Evidence codes: ISS sequence or structural similarity

Genes annotated directly (2):
- agtpbp1.L (ATP/GTP binding carboxypeptidase 1 L homeolog): acts upstream of or within, ISS
- lhx1.L (LIM homeobox 1 L homeolog): acts upstream of or within, ISS

GO term: cerebellar Purkinje cell differentiation
The process in which neuroblasts acquire specialized structural and/or functional features that characterize the mature cerebellar Purkinje cell. Differentiation includes the processes involved in commitment of a neuroblast to a Purkinje cell fate. A Purkinje cell is an inhibitory GABAergic neuron found in the cerebellar cortex that projects to the deep cerebellar nuclei and brain stem.
Identifier: GO:0021702
Parent terms: is a cell differentiation in hindbrain; is a central nervous system neuron differentiation; is a GABAergic neuron differentiation; part of cerebellar Purkinje cell layer formation
